Organism: Homo sapiens
Source: ChEA3 tissue library, lymphatic
Content: genes co-expressed with the factor in samples of this tissue

Co-expressed genes (300):
BIN2, KLHL28, PTPN22, GPR68, TMEM229B, RAPGEF6, RUNX2, IL2RG, CRACR2A, C5orf58, ARHGAP9, TXK, IPCEF1, PTPN7, SPN, TBC1D31, SLC4A10, PTPN4, PTGDR, ARHGEF6, STK26, CD96, GIT2, FAM120B, TRGC1,
STAT4, FGD3, PRKCQ, SLA, IL4I1, TNFRSF25, RP11-217O12.1, ZNF764, TMIGD2, KLRB1, EMBP1, CBLB, GAB3, ARHGAP15, SCYL3, MAPKAPK3, SCML4, GPR171, TOMM20P2, CASS4, RP4-742C19.12, SACM1L, TIAM1, SH2D1B, SKAP1,
IL18R1, SLFN12L, RORC, MEI1, LCP2, HACD4, MPZL3, STK17B, KLF12, PCIF1, SLC25A40, KRT86, BCAS2P2, PIM2, FXYD5, STN1, TTC31, PRAM1, GPR174, IL18RAP, SELPLG, TRGV9, ABHD13, IFITM1, FAM169A,
TRDC, NLRC3, TRGV7, PIK3R5, RP11-705C15.2, NCR1, SMAP1, CD300C, CACNA2D4, KIT, HELZ, RP11-402J7.2, TSPAN32, TRIM21, TRGV10, PIK3CD, RP11-420H19.3, STK38, SEPSECS, LST1, PRH1, SF3A3P2, IL12RB1, DCAF11, TAPBP,
GALC, SIGLEC7, LIF, DAZAP2, NPRL2, TNFRSF4, RP11-452D12.1, TRBC1, CSF2, CELF2, RTKN2, TNFSF11, PIGM, NHERF1, SLC61A1, RGL4, BCAS1, MYO1F, TSPYL4, CATSPER1, RASSF5, CD40LG, SNAP29, AC013264.1, GATA3,
SLC35D1, KRT81, EXOC2, PDE6G, KRT83, PLEKHN1, RAC2, RCBTB2, OSM, FSD1, KCTD7, PRR5, TNFSF14, PPCDC, TMEM216, ZBTB16, ATF7IP2, PPP2R5D, C16orf54, RARG, ERN1, PTGER2, CNOT9, CD58, ZFP36L1,
LCK, ABHD15, IL23R, RBL2, CALHM2, SLC25A35, SPDYE21, GMCL1, IST1, TADA1, RBPJ, ELMO2, MGAT4A, CDC14A, PDE4D, TEX30, NCR3, CORO2A, GIMAP2, ID2, MAML1, THEM5, GIMAP6, TOR1A, OR7M1P,
RPA2, EIPR1, FAM217B, IFITM2, TESPA1, KLRF2, IL27RA, YWHAEP7, B9D2, IFNL1, RABIF, IL32, ATAD2B, YWHAZ, FLT3LG, PLEKHF1, PREX1, MYD88, ATP5F1EP2, TBR1, CEP43, RAB37, PRMT2, PAK2, CTC-512J14.7,
CBLL1, UBAC2, PTPRCAP, TRAF3IP3, EFCAB8, TES, NEK10, UBE3B, EMP3, THEM4, DCUN1D1, MTMR8, ACTG1P11, ACTG1P2, RPA1, TPP2, LPXN, UCP2, IRF1, PSME2P2, TNFRSF18, C11orf21, ATG13, CD200R1, STAMBPL1,
CDC42SE1, ERAP1, RPL7P49, B3GALT5, MAPRE2, TEC, ACP6, GOT2P3, POGLUT2, SNAI3, S100A4, TOX, OXNAD1, PIGV, ZSCAN25, RASA2, FYCO1, GIMAP7, RP11-295B17.6, RAP1B, CD226, ELOVL6, TDRKH, AP1G2, ARHGDIB,
ASTE1, MOB3A, MAP3K7, CKLF-CMTM1, CMTM6, ZAP70, CLDND1, TNF, MTND5P2, PLCH1, SH3BGRL3, CENPK, AC092881.1, INPP4B, MSX2P1, IKBKE, ELAPOR1, COLQ, RNFT1, AP000350.10, MTM1, ZKSCAN8, KRT85, KCNAB2, HCFC1,
EEF1B2P4, ARL6IP5, IL16, REEP4, FCER1G, KB-1396H2.2, HENMT1, WDFY2, ATP8B4, CYB561D2, RNF4, OSTF1, ARMC7, CD47, SGSH, DRC2, JAML, CCNDBP1, LTA4H, XCL1, RP3-497J21.1, C1GALT1, ESYT1, CDC42, CEP83

Transcription factor: ARNTL (basic helix-loop-helix ARNT like 1)
